# muscle attachment (GO:0016203)

Organism: Drosophila melanogaster
Source: FlyEnrichr library GO Biological Process GeneRIF
Set type: genes linked to the term through PubMed papers that mention both

Genes (19):
- sqh (spaghetti squash)
- msk (moleskin)
- 44512
- Lsp1gamma (Larval serum protein 1 gamma)
- Eb1 (Eb1)
- Ced-12 (Ced-12)
- Kank (kank)
- kn (knot)
- fon (fondue)
- 192347
- kon (kon-tiki)
- nau (nautilus)
- if (inflated)
- MAN1 (MAN1)
- stck (steamer duck)
- Zasp66 (Z band alternatively spliced PDZ-motif protein 66)
- Zasp52 (Z band alternatively spliced PDZ-motif protein 52)
- Wnt5 (Wnt oncogene analog 5)
- drl (derailed)
